Disease: cocaine abuse
Species: Saccharomyces cerevisiae S288C
Database: Alliance of Genome Resources disease annotations
Description: A substance abuse that involves the recurring use of cocaine despite negative consequences.
Identifier: DOID:809
Synonyms: cocaine use disorder
Parent terms: is a substance abuse; is a Cocaine-Related Disorders
Evidence codes: IEA electronic annotation

Associated genes (3):
- FUS3 (mitogen-activated serine/threonine-protein kinase FUS3): implicated via orthology, IEA based on Mapk1 (Rno), Mapk3 (Rno)
- KSS1 (mitogen-activated serine/threonine-protein kinase KSS1): implicated via orthology, IEA based on Mapk1 (Rno), Mapk3 (Rno)
- YVC1 (Yvc1p): implicated via orthology, IEA based on Trpv1 (Rno)
